GO term: positive regulation of succinate dehydrogenase activity
Species: Saccharomyces cerevisiae S288C
Database: Gene Ontology annotations
Description: Any process that activates or increases the frequency, rate or extent of succinate dehydrogenase activity.
Identifier: GO:1904231
Synonyms: positive regulation of fumarate dehydrogenase activity; positive regulation of fumarate reductase activity; positive regulation of fumaric hydrogenase activity; positive regulation of succinate oxidoreductase activity; positive regulation of succinate:(acceptor) oxidoreductase activity; positive regulation of succinate:acceptor oxidoreductase activity
Parent terms: is a positive regulation of oxidoreductase activity
Aspect: biological process
Evidence codes: IMP mutant phenotype

Genes annotated directly (1):
- SDH8 (Sdh8p): involved in, IMP PMID:24954416
